Organism: Homo sapiens
Source: Harmonizome dataset GO Molecular Function Annotations 2025
Set type: molecular function
Association: gene-molecular function associations from curated gene annotations
Measurement: association by literature curation

Genes (8):
BARD1, BRCA1, CCDC38, DNAJC2, RNF169, TP53BP1, UIMC1, USP15

Gene list: ubiquitin-modified histone reader activity
Link: http://amigo.geneontology.org/amigo/term/GO:0061649
